Organism: Bos taurus
Source: Gene Ontology annotations
Aspect: biological process
Evidence codes: IBA biological aspect of ancestor

Genes annotated directly (2):
- NCAPD3 (non-SMC condensin II complex subunit D3): involved in, IBA
- NCAPH2 (non-SMC condensin II complex subunit H2): involved in, IBA

GO term: meiotic chromosome condensation
Compaction of chromatin structure prior to meiosis in eukaryotic cells.
Identifier: GO:0010032
Synonyms: chromosome condensation involved in meiotic cell cycle
Parent terms: is a chromosome condensation; is a chromosome organization involved in meiotic cell cycle
